KDM4B (lysine demethylase 4B) (part 2 of 3)
Homo sapiens, TFLink, small- and large-scale evidence

Targets, continued:
GRIN3B, GRIPAP1, GRK3, GRK4, GRM8, GRN, GRPEL2, GRSF1, GSDMA, GSDMD, GSE1, GSK3A, GSK3B, GSKIP, GSPT1, GSR, GSTA4, GSTCD, GSTM4, GSTP1, GSTZ1, GTF2A1, GTF2A2, GTF2B, GTF2E2,
GTF2F1, GTF2F2, GTF2H1, GTF2H2C, GTF2H3, GTF2H4, GTF2H5, GTF2I, GTF2IRD1, GTF3C1, GTF3C2, GTF3C3, GTF3C4, GTF3C5, GTF3C6, GTPBP10, GTPBP2, GTPBP3, GTPBP4, GTPBP6, GTPBP8, GTSE1, GTSF1, GUCD1, GUF1,
GUK1, GULP1, GUSB, GVQW3, GXYLT1, GYG1, GYS1, GZF1, GZMM, H1-10, H1-2, H1-3, H1-4, H1-5, H2AC11, H2AC12, H2AC20, H2AC21, H2AC25, H2AC4, H2AC6, H2AC7, H2AX, H2AZ1, H2AZ2,
H2BC11, H2BC12, H2BC17, H2BC21, H2BC26, H2BC4, H2BC5, H2BC9, H2BK1, H3-3A, H3-4, H3C1, H4C1, H6PD, HABP4, HACD1, HACD2, HACE1, HACL1, HADH, HADHA, HAGH, HAGHL, HAPSTR1, HARS1,
HARS2, HASPIN, HAT1, HAUS1, HAUS2, HAUS4, HAUS5, HAUS6, HAUS8, HAVCR2, HBA1, HBEGF, HBP1, HBS1L, HCCS, HCFC1, HCFC1R1, HCFC2, HDAC1, HDAC11, HDAC2, HDAC3, HDAC4, HDAC5, HDAC6,
HDAC7, HDDC3, HDGF, HDGFL2, HDGFL3, HDHD2, HDHD5, HDIP1, HEATR1, HEATR5A, HEATR6, HEBP2, HECTD1, HECTD3, HECTD4, HELQ, HELZ, HELZ2, HEMK1, HEMK2, HERC1, HERC3, HERC4, HERPUD1, HES1,
HES4, HEXA, HEXD, HEXIM1, HEXIM2, HEYL, HFM1, HGFAC, HGH1, HGS, HGSNAT, HIBADH, HIC1, HIC2, HID1, HIF1A, HIF1AN, HIGD1A, HIGD2B, HIKESHI, HILPDA, HINT1, HINT3, HIP1, HIPK1,
HIPK2, HIPK3, HIRA, HIRIP3, HIVEP1, HIVEP3, HJURP, HK1, HK2, HLA-DMA, HLCS, HLTF, HM13, HMBOX1, HMBS, HMCES, HMG20A, HMG20B, HMGA1, HMGB1, HMGB2, HMGCL, HMGN1, HMGN2, HMGN3,
HMGN4, HMGXB4, HMMR, HMOX2, HMX3, HNRNPA0, HNRNPA1, HNRNPA2B1, HNRNPAB, HNRNPD, HNRNPDL, HNRNPF, HNRNPH2, HNRNPK, HNRNPL, HNRNPLL, HNRNPR, HNRNPU, HNRNPUL1, HNRNPUL2, HNRNPUL2-BSCL2, HOMER1, HOMER2, HOMEZ, HOOK2,
HOOK3, HOXA6, HOXB2, HOXB4, HOXB5, HOXB9, HOXC13, HOXC9, HP1BP3, HPCA, HPCAL1, HPF1, HPRT1, HPS1, HPS3, HPS4, HPS5, HPS6, HRAS, HRC, HROB, HS1BP3, HS2ST1, HS3ST3A1, HS3ST3B1,
HS6ST1, HSBP1, HSD11B1L, HSD17B11, HSD17B12, HSD17B14, HSDL1, HSDL2, HSF1, HSF2, HSF2BP, HSP90AB1, HSP90B1, HSPA14, HSPA1A, HSPA1B, HSPA1L, HSPA4, HSPA5, HSPA6, HSPA8, HSPA9, HSPB1, HSPB6, HSPBAP1,
HSPBP1, HSPE1, HSPE1-MOB4, HSPG2, HTATIP2, HTD2, HTR5A, HTT, HUS1, HYAL2, HYCC1, HYCC2, HYKK, HYOU1, IARS1, IARS2, IBA57, ICA1, ICAM1, ICAM4, ICAM5, ICE2, ICMT, ID1, ID2,
ID3, IDE, IDH1, IDH2, IDH3A, IDH3B, IDH3G, IDI1, IDNK, IDUA, IER2, IER3, IER3IP1, IER5, IER5L, IFFO2, IFITM3, IFNAR1, IFNAR2, IFNGR1, IFRD1, IFRD2, IFT140, IFT20, IFT25,
IFT38, IFT52, IFT56, IFT57, IFT70A, IFT70B, IFT74, IFT80, IFT81, IFT88, IGBP1, IGF1R, IGF2BP1, IGF2BP2, IGF2BP3, IGF2R, IGFBP4, IGHMBP2, IGLC7, IGLJ7, IGLL5, IGLV1-47, IGLV11-55, IGLV2-33, IGLV3-10,
IGLV3-19, IGLV3-21, IGLV3-32, IGLV3-9, IGLV4-69, IGLV9-49, IGSF9, IKBIP, IKBKB, IKBKG, IKZF3, IKZF4, IKZF5, IL10RA, IL10RB, IL12A, IL12RB1, IL17RA, IL17RD, IL1R1, IL23A, IL40, IL4I1, IL4R, IL5,
IL5RA, IL6ST, IL9R, ILF3, ILK, ILKAP, ILRUN, IMMP1L, IMPA1, IMPA2, IMPACT, IMPDH1, IMPDH2, INAFM1, INAFM2, INCA1, ING1, ING2, ING3, ING4, ING5, INIP, INKA1, INKA2, INO80,
INO80B, INO80B-WBP1, INO80C, INPP4A, INPP5A, INPP5B, INPP5F, INPP5K, INPPL1, INSIG1, INSIG2, INSR, INSRR, INTS1, INTS11, INTS12, INTS13, INTS14, INTS15, INTS3, INTS4, INTS5, INTS6, INTS9, INTU,
INVS, IPMK, IPO11, IPO13, IPO4, IPO7, IPO8, IPPK, IQANK1, IQCB1, IQCC, IQCE, IQCH, IQCK, IQCN, IQGAP1, IQGAP2, IQGAP3, IRAK1, IRAK2, IREB2, IRF1, IRF2, IRF2BP1, IRF2BP2,
IRF2BPL, IRF7, IRF9, IRGQ, IRS2, IRX5, ISCU, ISG15, ISG20, ISG20L2, ISL2, ISLR2, ISOC1, IST1, ISY1, ISYNA1, ITFG2, ITGA5, ITGA7, ITGAV, ITGB1BP1, ITGB2, ITGB3, ITGB3BP, ITGB4,
ITGB5, ITK, ITM2C, ITPKA, ITPKC, ITPR1, ITPRIP, ITSN1, ITSN2, IVNS1ABP, IZUMO4, JADE1, JADE2, JADE3, JAG1, JAG2, JAGN1, JARID2, JKAMP, JMJD1C, JMJD4, JMJD6, JMJD7, JMJD8, JMY,
JOSD1, JOSD2, JPT2, JRK, JRKL, JSRP1, JUN, JUNB, JUND, KANK2, KANK3, KANSL1, KANSL2, KANSL3, KASH5, KAT14, KAT2B, KAT5, KAT6A, KAT6B, KAT7, KAT8, KATNA1, KATNAL1, KATNAL2,
KATNBL1, KATNIP, KAZALD1, KBTBD3, KBTBD4, KBTBD7, KCMF1, KCNB1, KCNC3, KCNC4, KCNE3, KCNG1, KCNH1, KCNH2, KCNH7, KCNH8, KCNIP2, KCNJ10, KCNJ11, KCNJ4, KCNK1, KCNK12, KCNK4, KCNK5, KCNMB4,
KCNN1, KCNQ4, KCNT1, KCTD10, KCTD11, KCTD14, KCTD15, KCTD16, KCTD2, KCTD20, KCTD21, KCTD3, KCTD5, KCTD7, KCTD9, KDELR1, KDELR2, KDELR3, KDM1A, KDM1B, KDM2A, KDM3B, KDM4B, KDM4D, KDM5A,
KDM5B, KDM5C, KDM6A, KDM6B, KDM7A, KDM8, KDSR, KEL, KHDC4, KHDRBS1, KHDRBS3, KHK, KHSRP, KIAA0040, KIAA0319L, KIAA0513, KIAA0753, KIAA0825, KIAA1143, KIAA1328, KIAA1958, KIAA2013, KICS2, KIDINS220, KIF11,
KIF13A, KIF14, KIF15, KIF16B, KIF17, KIF18A, KIF18B, KIF1B, KIF1C, KIF20A, KIF20B, KIF21A, KIF22, KIF27, KIF2A, KIF2C, KIF3B, KIF3C, KIF4A, KIF5B, KIF5C, KIF9, KIFAP3, KIFC1, KIFC2,
KIN, KISS1R, KLC1, KLC4, KLF1, KLF10, KLF11, KLF13, KLF14, KLF16, KLF2, KLF3, KLF4, KLF6, KLHDC1, KLHDC10, KLHDC2, KLHDC3, KLHDC4, KLHDC8B, KLHL11, KLHL12, KLHL17, KLHL18, KLHL2,
KLHL20, KLHL21, KLHL22, KLHL23, KLHL24, KLHL25, KLHL26, KLHL27, KLHL32, KLHL36, KLHL5, KLHL7, KLK1, KLK15, KLK2, KLLN, KLRG1, KMT2A, KMT2B, KMT2C, KMT2D, KMT2E, KMT5A, KMT5B, KMT5C,
KNOP1, KNSTRN, KNTC1, KPNA1, KPNA3, KPNA4, KPNA5, KPNA6, KPNB1, KPTN, KRABD2, KRABD3, KRAS, KRCC1, KREMEN2, KRI1, KRIT1, KRR1, KRT10-AS1, KRT18, KRT19, KRT8, KRTCAP2, KSR1, KTI12,
KYAT3, L2HGDH, L3HYPDH, LACTB2, LAGE3, LAMB1, LAMB2, LAMC3, LAMP1, LAMTOR1, LAMTOR2, LAMTOR3, LAMTOR5, LAP3, LAPTM4A, LARP1B, LARP4B, LARS1, LARS2, LAS1L, LASP1, LATS1, LATS2, LBHD1, LBR,
LBX2, LCA5L, LCAT, LCK, LCMT2, LCN8, LCOR, LCORL, LDAH, LDHA, LDLR, LDLRAD3, LDLRAP1, LEF1, LEMD2, LEMD3, LENG1, LEO1, LEPR, LEPROT, LEPROTL1, LETM1, LETMD1, LGALS1, LGR6,
LHFPL4, LHFPL5, LHX3, LHX4, LIG1, LIG3, LIG4, LIMA1, LIMS1, LIN28A, LIN28B, LIN37, LIN54, LIN7B, LIN7C, LINC03040, LIPT1, LIPT2, LIX1L, LLGL2, LLPH, LMAN1, LMAN2, LMAN2L, LMBR1,
LMBRD1, LMBRD2, LMF2, LMLN, LMNA, LMNB1, LMNB2, LMNTD2, LMO4, LMTK2, LNP1, LNPEP, LNX1, LNX2, LOC112694756, LOC645967, LOC730098, LONP2, LONRF1, LPCAT1, LPCAT3, LPCAT4, LPGAT1, LPIN2, LPXN,
LRAT, LRATD2, LRBA, LRCH1, LRCH3, LRCH4, LRFN4, LRGUK, LRIG1, LRIG2, LRMDA, LRP1, LRP11, LRP12, LRP2BP, LRP3, LRP5, LRP6, LRPPRC, LRR1, LRRC14, LRRC23, LRRC24, LRRC27, LRRC28,
LRRC37A3, LRRC40, LRRC41, LRRC42, LRRC45, LRRC46, LRRC47, LRRC4B, LRRC56, LRRC57, LRRC58, LRRC59, LRRC7, LRRC71, LRRC74B, LRRC8A, LRRC8B, LRRC8C, LRRC8D, LRRC8E, LRRCC1, LRRK1, LRSAM1, LRWD1, LSG1,
LSM1, LSM10, LSM11, LSM14A, LSM14B, LSM2, LSM4, LSM5, LSM7, LSM8, LSR, LSS, LTAP1, LTBP2, LTBP3, LTC4S, LTK, LTN1, LTO1, LTV1, LUC7L, LUC7L2, LUC7L3, LURAP1, LY75,
LYAR, LYL1, LYN, LYPD4, LYPD5, LYPLA2, LYPLAL1, LYRM1, LYRM2, LYRM4, LYRM7, LYSET, LYSMD1, LYSMD2, LYSMD3, LZIC, LZTFL1, LZTR1, LZTS1, LZTS3, M6PR, MACF1, MACIR, MACO1, MACROD1,
MACROH2A1, MAD2L1BP, MAD2L2, MADCAM1, MADD, MAEA, MAF1, MAFA, MAFG, MAGEA1, MAGEA12, MAGEB1, MAGEB2, MAGED1, MAGEF1, MAGI3, MAGOH, MAGOHB, MAIP1, MAK16, MALT1, MAMDC4, MAML1, MAML2, MAML3,
MAMSTR, MAN1A1, MAN1A2, MAN1B1, MAN1C1, MAN2A1, MAN2B2, MAN2C1, MANBA, MANBAL, MANF, MANSC1, MAOA, MAP1A, MAP1B, MAP1LC3B, MAP1LC3B2, MAP2K1, MAP2K3, MAP2K4, MAP2K5, MAP2K7, MAP3K1, MAP3K10, MAP3K11,
MAP3K12, MAP3K20, MAP3K21, MAP3K3, MAP3K4, MAP3K5, MAP3K6, MAP3K7, MAP3K8, MAP4, MAP4K1, MAP4K3, MAP7D1, MAPDA, MAPK1, MAPK11, MAPK12, MAPK1IP1L, MAPK3, MAPK8, MAPK8IP1, MAPK8IP3, MAPK9, MAPKAP1, MAPKAPK3,
MAPKAPK5, MAPKBP1, MAPT, MARCHF3, MARCHF4, MARCHF5, MARCHF6, MARCHF7, MARCHF8, MARCHF9, MARCKS, MARCKSL1, MARF1, MARK3, MARK4, MARS1, MARS2, MAST1, MAST4, MASTL, MAT2A, MAT2B, MATCAP1, MATCAP2, MATR3,
MAU2, MAVS, MAX, MAZ, MB21D2, MBD1, MBD2, MBD3, MBD3L1, MBD4, MBD5, MBD6, MBLAC2, MBOAT1, MBOAT2, MBOAT7, MBTD1, MBTPS1, MBTPS2, MCAM, MCAT, MCCC2, MCEE, MCF2L2, MCIDAS,
MCL1, MCM10, MCM3, MCM3AP, MCM4, MCM5, MCM6, MCM7, MCM8, MCM9, MCMBP, MCOLN1, MCPH1, MCRIP1, MCRIP2, MCRS1, MCU, MCUB, MCUR1, MDC1, MDH1, MDH2, MDK, MDM2, MDM4,
MDN1, ME1, MEAF6, MECOM, MECP2, MECR, MED10, MED11, MED13, MED13L, MED14, MED15, MED16, MED17, MED18, MED19, MED20, MED22, MED23, MED28, MED29, MED31, MED4, MED6, MED8,
MED9, MEF2B, MEF2D, MEGF8, MEGF9, MEIOSIN, MEIS1, MEIS2, MELK, MELTF, MEMO1, MEPCE, MERTK, MESD, METAP1, METAP1D, METAP2, METRN, METTL13, METTL14, METTL15, METTL17, METTL18, METTL21A, METTL23,
METTL25, METTL25B, METTL26, METTL2B, METTL3, METTL5, METTL6, METTL9, MEX3A, MEX3B, MFAP1, MFAP3, MFF, MFGE8, MFN1, MFN2, MFSD11, MFSD12, MFSD2B, MGAT1, MGAT2, MGAT4B, MGAT5, MGME1, MGRN1,
MGST2, MIA2, MIA3, MIB1, MIB2, MICALL2, MICB, MICOS10, MICOS10-NBL1, MICU1, MIDN, MIEF1, MIEF2, MIER1, MIER2, MIF4GD, MIGA1, MIIP, MIMS1, MINDY2, MINDY3, MINDY4, MINPP1, MIOS, MIPEP,
MIR9-1HG, MIS12, MIS18A, MISFA, MISO1, MITD1, MITF, MIX23, MKKS, MKLN1, MKNK1, MKNK2, MKRN1, MKRN2, MKRN3, MLEC, MLF2, MLH1, MLH3, MLLT1, MLLT6, MLX, MLXIP, MLXIPL, MMACHC,
MMADHC, MMGT1, MMP11, MMP15, MMP24OS, MMRN2, MMS22L, MMUT, MNAT1, MND1, MNT, MNX1, MOAP1, MOB1A, MOB1B, MOB3A, MOB3B, MOB3C, MOB4, MOCOS, MOCS1, MOCS3, MOGAT3, MOGS, MON1B,
MON2, MORC2, MORC3, MORF4L1, MORN1, MORN2, MORN3, MOSMO, MOSPD1, MOSPD2, MPC1, MPC2, MPG, MPHOSPH10, MPHOSPH6, MPHOSPH8, MPI, MPLKIP, MPND, MPRIP, MPST, MPV17, MPZL3, MRC2, MRE11,
MRFAP1, MRGBP, MRI1, MRM1, MRM2, MRM3, MROH1, MROH5, MROH8, MRPL1, MRPL10, MRPL12, MRPL13, MRPL14, MRPL15, MRPL16, MRPL17, MRPL18, MRPL19, MRPL2, MRPL20, MRPL21, MRPL24, MRPL27, MRPL28,
MRPL3, MRPL30, MRPL33, MRPL34, MRPL35, MRPL36, MRPL39, MRPL40, MRPL42, MRPL43, MRPL44, MRPL46, MRPL47, MRPL48, MRPL49, MRPL51, MRPL52, MRPL54, MRPL55, MRPL57, MRPL58, MRPL9, MRPS10, MRPS11, MRPS12,
MRPS14, MRPS15, MRPS16, MRPS17, MRPS18A, MRPS18B, MRPS18C, MRPS2, MRPS21, MRPS23, MRPS24, MRPS25, MRPS26, MRPS27, MRPS28, MRPS31, MRPS33, MRPS34, MRPS35, MRPS6, MRPS7, MRRF, MRS2, MRTFA, MRTFB,
MRTO4, MSANTD2, MSANTD3, MSANTD4, MSH3, MSH5, MSI2, MSL1, MSLNL, MSMP, MSRB1, MSRB2, MST1, MST1R, MSTO1, MT1X, MTA2, MTBP, MTCH1, MTCL1, MTCL2, MTDH, MTERF1, MTERF2, MTERF3,
MTERF4, MTF1, MTF2, MTFP1, MTFR1L, MTFR2, MTG1, MTG2, MTHFD2, MTHFD2L, MTHFS, MTIF2, MTM1, MTMR10, MTMR14, MTMR2, MTMR4, MTMR9, MTNAP1, MTOR, MTPAP, MTPN, MTR, MTRES1, MTRF1,
MTRF1L, MTRFR, MTSS2, MTTP, MTX1, MTX2, MUC1, MUL1, MUS81, MUTYH, MVB12A, MVD, MVK, MXD1, MXD3, MXD4, MXI1, MXRA7, MYADM, MYB, MYC, MYCBP, MYCBP2, MYCL, MYD88,
MYEOV, MYH10, MYL12A, MYL12B, MYL5, MYL6, MYL6B, MYL9, MYLIP, MYLK, MYMX, MYO10, MYO16, MYO18A, MYO18B, MYO19, MYO1F, MYO5A, MYO6, MYO9B, MYOM2, MYOM3, MYORG, MYPOP, MYSM1,
MZF1, MZT1, MZT2A, MZT2B, N4BP2, N4BP3, NAA10, NAA15, NAA16, NAA25, NAA30, NAA38, NAA40, NAA50, NAA60, NAAA, NAB1, NAB2, NABP1, NABP2, NACC1, NADK, NADK2, NADSYN1, NAE1,
NAGA, NAGLU, NAGPA, NALF1, NANOS1, NANOS3, NANP, NANS, NAP1L1, NAPA, NAPB, NAPEPLD, NAPG, NARF, NARS1, NAT10, NAT14, NAT9, NATD1, NAXD, NBAS, NBEAL2, NBL1, NBPF1, NCAM2,
NCAPD2, NCAPD3, NCAPG, NCAPG2, NCAPH, NCAPH2, NCBP1, NCBP2, NCBP2AS2, NCBP3, NCDN, NCEH1, NCK1, NCKAP1, NCKIPSD, NCLN, NCOA1, NCOA2, NCOA3, NCOA4, NCOA5, NCOR1, NCOR2, NCR3LG1, NCSTN,
NDE1, NDFIP2, NDOR1, NDRG1, NDST2, NDUFA10, NDUFA11, NDUFA12, NDUFA13, NDUFA2, NDUFA3, NDUFA6, NDUFA7, NDUFA9, NDUFAB1, NDUFAF1, NDUFAF3, NDUFAF4, NDUFAF5, NDUFAF6, NDUFAF7, NDUFAF8, NDUFB1, NDUFB10, NDUFB3,
NDUFB5, NDUFB6, NDUFB7, NDUFB9, NDUFC1, NDUFC2, NDUFC2-KCTD14, NDUFS1, NDUFS3, NDUFS4, NDUFS6, NDUFS7, NDUFS8, NDUFV1, NDUFV2, NDUFV3, NEBL, NECAB2, NECAB3, NECAP2, NECTIN1, NECTIN2, NEDD1, NEDD4, NEDD4L,
NEDD8, NEDD8-MDP1, NEIL2, NEIL3, NEK1, NEK7, NEK8, NEK9, NELFA, NELFB, NELFCD, NELFE, NEMF, NEMP1, NEMP2, NET1, NETO2, NEU1, NEU3, NEURL2, NEXN, NF1, NFATC2, NFATC3, NFE2,
NFE2L1, NFE2L2, NFIA, NFIC, NFIL3, NFIX, NFKB2, NFKBIA, NFKBIB, NFKBID, NFKBIL1, NFS1, NFX1, NFXL1, NFYA, NFYB, NFYC, NGDN, NGLY1, NGRN, NHEJ1, NHERF2, NHLRC1, NHLRC2, NHLRC3,
NHLRC4, NHSL3, NIBAN1, NICOL1, NID1, NIF3L1, NIFK, NIPA2, NIPAL3, NIPBL, NIPSNAP1, NIPSNAP2, NIT1, NKAIN1, NKAIN4, NKAP, NKAPD1, NKIRAS1, NKIRAS2, NKRF, NKTR, NKX3-2, NLE1, NLGN2, NLK,
NME1, NME2, NME3, NME6, NME7, NMNAT1, NMRK1, NMT1, NMT2, NMU, NMUR1, NOA1, NOC2L, NOC3L, NOC4L, NOCT, NOD1, NOL10, NOL11, NOL4L, NOL7, NOL8, NOL9, NOLC1, NOM1,
NOP10, NOP14, NOP16, NOP2, NOP53, NOP56, NOP58, NOP9, NOS3, NOSIP, NOTCH1, NOTUM, NOX5, NOXA1, NOXO1, NPAT, NPB, NPC1, NPEPPS, NPHP4, NPHS1, NPIPB2, NPLOC4, NPM1, NPPB,
NPR2, NPRL2, NPRL3, NPTN, NPW, NR0B2, NR1D2, NR1H2, NR2C1, NR2C2, NR2F1, NR2F2, NR2F6, NR4A1, NR4A2, NR4A3, NR6A1, NRARP, NRAS, NRBF2, NRBP1, NRDC, NRF1, NRIP1, NRN1,
NRROS, NRSN2, NRTN, NRXN2, NSA2, NSD2, NSD3, NSFL1C, NSG2, NSL1, NSMAF, NSMCE1, NSMCE2, NSMCE4A, NSUN2, NSUN3, NSUN4, NSUN5, NSUN6, NT5C, NT5C2, NT5DC1, NT5DC2, NT5DC3, NTAN1,
NTAQ1, NTHL1, NTMT1, NTPCR, NTRK1, NUB1, NUBP1, NUBP2, NUBPL, NUCB1, NUCB2, NUDC, NUDCD1, NUDCD3, NUDT1, NUDT12, NUDT13, NUDT16L1, NUDT17, NUDT18, NUDT19, NUDT3, NUDT4, NUDT4B, NUDT5,
NUDT6, NUDT8, NUF2, NUFIP1, NUFIP2, NUMA1, NUMBL, NUP107, NUP133, NUP153, NUP155, NUP160, NUP188, NUP205, NUP210, NUP214, NUP37, NUP42, NUP43, NUP54, NUP58, NUP62, NUP62CL, NUP85, NUP88,
NUP98, NUS1, NUSAP1, NUTF2, NUTM1, NVL, NXF1, NXPH3, NXPH4, NXT1, NYAP1, OAT, OAZ1, OAZ2, OBSCN-AS1, OBSL1, OCIAD1, OCRL, ODAD1, ODAD3, ODAD4, ODC1, ODR4, OFD1, OGA,
OGDH, OGDHL, OGFOD1, OGFOD2, OGFOD3, OGFR, OGG1, OGT, OIP5, OLA1, OMA1, OPA1, OPRL1, ORAI1, ORAI2, ORAI3, ORC1, ORC3, ORC4, ORC5, ORC6, ORMDL1, ORMDL2, ORMDL3, OSBP2,
OSBPL11, OSBPL1A, OSBPL6, OSBPL7, OSBPL8, OSBPL9, OSCAR, OSER1, OSGEP, OSGEPL1, OSGIN1, OSGIN2, OSMR, OSR2, OST4, OTOP2, OTUB1, OTUD1, OTUD3, OTUD4, OTUD5, OTUD7A, OTUD7B, OTULIN, OTULINL,
OVCA2, OXCT1, OXLD1, OXNAD1, OXR1, OXSM, OXSR1, P2RX1, P2RX4, P2RX6, P2RY1, P3H1, P3H4, P4HA1, P4HB, PA2G4, PAAF1, PAAT, PABIR1, PABIR2, PABPC1, PABPC1L, PABPC4, PABPN1, PACC1,
PACRG, PACS1, PACSIN2, PACSIN3, PADI2, PAF1, PAFAH1B2, PAFAH1B3, PAFAH2, PAIP1, PAIP2, PAK1, PAK1IP1, PAK2, PAK4, PALB2, PALD1, PALM3, PAN3, PANK2, PANK3, PANK4, PANO1, PANX1, PANX2,
PAOX, PAPOLG, PAPSS1, PAQR3, PAQR4, PAQR8, PARD3, PARD6A, PARD6B, PARK7, PARL, PARN, PARP1, PARP12, PARP2, PARP3, PARP4, PARPBP, PARS2, PASD1, PASK, PATL1, PATL2, PATZ1, PAXBP1,
PAXIP1, PAXX, PBK, PBRM1, PBX2, PBX3, PC, PCBD2, PCBP1, PCBP2, PCBP4, PCCA, PCCB, PCDH9, PCED1A, PCED1B, PCF11, PCGF2, PCGF6, PCID2, PCIF1, PCLAF, PCM1, PCMTD1, PCMTD2,
PCNP, PCNT, PCNX1, PCNX3, PCSK4, PCSK5, PCSK6, PCSK7, PCTP, PCYT1A, PCYT2, PDAP1, PDCD1, PDCD10, PDCD11, PDCD2, PDCD5, PDCD6, PDCD7, PDCL3, PDE11A, PDE12, PDE1B, PDE3B, PDE4A,
PDE4C, PDE6D, PDE7A, PDE8A, PDF, PDGFA, PDGFRB, PDHA1, PDIA3, PDIA4, PDIA5, PDIA6, PDIK1L, PDLIM1, PDLIM5, PDLIM7, PDP1, PDPK1, PDS5A, PDS5B, PDSS1, PDXK, PDXP, PDZD7, PDZD8,
PDZD9, PEAK1, PEAK3, PEAR1, PEBP4, PEDS1, PEDS1-UBE2V1, PEF1, PELP1, PEMT, PENK, PEPD, PER3, PERM1, PET117, PEX1, PEX10, PEX12, PEX13, PEX14, PEX16, PEX26, PEX3, PEX39, PEX6,
PEX7, PFDN2, PFDN4, PFDN5, PFDN6, PFKFB2, PFKL, PFKM, PFKP, PFN1, PFN4, PGAM1, PGAM5, PGAP2, PGAP3, PGAP4, PGAP6, PGBD1, PGBD2, PGBD4, PGBD5, PGCKA1, PGGHG, PGGT1B, PGK1,
PGM2, PGM2L1, PGP, PGPEP1, PGRMC1, PGS1, PHACTR2, PHACTR4, PHAX, PHB1, PHB2, PHC3, PHETA1, PHF1, PHF12, PHF13, PHF19, PHF2, PHF20L1, PHF21A, PHF23, PHF3, PHF5A, PHF6, PHF7,
PHGDH, PHIP, PHKA2, PHKB, PHKG1, PHLDA2, PHLPP1, PHOSPHO2, PHPT1, PHRF1, PHTF1, PHTF2, PHYKPL, PI4K2B, PIAS1, PIAS4, PIBF1, PIDD1, PIERCE1, PIERCE2, PIEZO1, PIGB, PIGBOS1, PIGC, PIGF,
PIGG, PIGK, PIGL, PIGM, PIGO, PIGP, PIGQ, PIGT, PIGU, PIGV, PIGW, PIGX, PIGY, PIGZ, PIH1D1, PIH1D2, PIK3C2A, PIK3C2B, PIK3C3, PIK3CA, PIK3CB, PIK3CG, PIK3IP1, PIK3R1, PIK3R3,
PIK3R4, PIKFYVE, PIM1, PIM2, PIM3, PIMREG, PIN4, PINK1, PINLYP, PINX1, PIP4K2A, PIP4K2C, PIP4P2, PIP5K1B, PIPOX, PIR, PITHD1, PITPNC1, PITPNM2, PITX1, PITX3, PIWIL4, PJA2, PJVK, PKD2L2,
PKDCC, PKMYT1, PKN2, PKN3, PKNOX1, PKP3, PLA2G15, PLA2G4B, PLAG1, PLAGL1, PLAGL2, PLBD2, PLCB2, PLCB3, PLCD3, PLCG1, PLCG2, PLCH1, PLD3, PLD6, PLEC, PLEKHA2, PLEKHA3, PLEKHA4, PLEKHA5,
PLEKHA6, PLEKHA8, PLEKHB1, PLEKHF1, PLEKHF2, PLEKHG2, PLEKHG4, PLEKHG5, PLEKHH1, PLEKHH3, PLEKHM3, PLEKHN1, PLEKHO1, PLEKHO2, PLGRKT, PLIN3, PLK3, PLK4, PLLP, PLP2, PLPBP, PLPP1, PLPP6, PLPPR3, PLRG1,
PLS1, PLSCR2, PLVAP, PLXNA3, PLXNB1, PLXNB2, PLXND1, PMAIP1, PMEL, PMEPA1, PMM1, PMM2, PMPCA, PMPCB, PMS1, PMVK, PNISR, PNKD, PNKP, PNMT, PNN, PNP, PNPLA2, PNPLA3, PNPLA4,
PNPLA6, PNPLA7, PNPLA8, PNPO, PNPT1, PNRC1, PNRC2, POC1A, POC1B, PODXL2, POFUT1, POFUT2, POFUT3, POFUT4, POGK, POGLUT1, POGLUT2, POGLUT3, POGZ, POLB, POLD1, POLD2, POLD3, POLD4, POLDIP2,
POLDIP3, POLE, POLE3, POLG, POLG2, POLH, POLI, POLK, POLL, POLM, POLN, POLR1A, POLR1B, POLR1C, POLR1E, POLR1F, POLR1G, POLR2A, POLR2C, POLR2D, POLR2E, POLR2G, POLR2H, POLR2I, POLR2J,
POLR2J3, POLR2K, POLR2L, POLR2M, POLR3A, POLR3C, POLR3D, POLR3E, POLR3G, POLR3GL, POLR3H, POLR3K, POLRMT, POM121C, POMK, POMP, POMT1, POMT2, POP1, POP5, POP7, PORCN, POT1, POU2F1, POU2F3,
POU3F1, POU3F2, POU4F1, POU6F1, PPA2, PPAN, PPARD, PPARGC1B, PPAT, PPCDC, PPCS, PPDPF, PPEF1, PPFIA3, PPFIA4, PPHLN1, PPIA, PPIB, PPIC, PPID, PPIF, PPIG, PPIH, PPIL2, PPIL3,
PPIL4, PPIL6, PPIP5K2, PPM1B, PPM1D, PPM1F, PPM1G, PPM1H, PPM1J, PPM1L, PPME1, PPOX, PPP1CA, PPP1CB, PPP1CC, PPP1R11, PPP1R12A, PPP1R12B, PPP1R12C, PPP1R13B, PPP1R13L, PPP1R14B, PPP1R15A, PPP1R15B, PPP1R16A,
PPP1R16B, PPP1R2, PPP1R26, PPP1R35, PPP1R3B, PPP1R8, PPP1R9B, PPP2CA, PPP2CB, PPP2R1A, PPP2R2A, PPP2R3C, PPP2R5A, PPP2R5B, PPP2R5C, PPP2R5E, PPP3CA, PPP3CB, PPP3CC, PPP3R1, PPP4C, PPP4R1, PPP4R2, PPP4R3A, PPP5C,
PPP5D1P, PPP6C, PPP6R1, PPP6R3, PPRC1, PPT1, PPT2, PPWD1, PQBP1, PRADC1, PRAME, PRC1, PRCC, PRDM1, PRDM10, PRDM15, PRDM4, PRDX2, PRDX4, PRDX5, PRDX6, PRELID1, PRELID2, PRELID3B, PREP,
PREPL, PREX1, PRH1, PRICKLE3, PRICKLE4, PRIM1, PRIM2, PRIMPOL, PRKAA1, PRKAB1, PRKAB2, PRKACB, PRKAG1, PRKAG2, PRKAR1B, PRKAR2A, PRKAR2B, PRKCA, PRKCB, PRKCE, PRKCI, PRKCQ, PRKCSH, PRKD2, PRKD3,
PRKDC, PRKN, PRKRIP1, PRMT1, PRMT2, PRMT2IP, PRMT3, PRMT6, PRMT7, PRMT9, PRNT, PROKR1, PRORP, PROS1, PROSER2, PROSER3, PRP4K, PRPF18, PRPF3, PRPF31, PRPF38A, PRPF38B, PRPF4, PRPF40A, PRPF40B,
PRPF6, PRPS2, PRPSAP1, PRR12, PRR14, PRR14L, PRR29, PRR3, PRR36, PRR7, PRRC1, PRRC2A, PRRC2B, PRRG2, PRRT1, PRRT4, PRRX2, PRSS27, PRSS35, PRSS50, PRSS51, PRTFDC1, PRXL2B, PSAP, PSAT1,
PSCA, PSD, PSD4, PSEN1, PSMA1, PSMA2, PSMA4, PSMA5, PSMA6, PSMA7, PSMB1, PSMB3, PSMB4, PSMB7, PSMC1, PSMC2, PSMC3, PSMC3IP, PSMC4, PSMC5, PSMD10, PSMD11, PSMD12, PSMD13, PSMD14,
PSMD3, PSMD4, PSMD5, PSMD6, PSMD7, PSMD8, PSMD9, PSME1, PSME3, PSME3IP1, PSME4, PSMF1, PSMG1, PSMG2, PSMG3, PSPH, PSRC1, PSTK, PSTPIP2, PTBP1, PTBP2, PTBP3, PTCD1, PTCD2, PTCH1,
PTCH2, PTDSS1, PTDSS2, PTEN, PTGER1, PTGER3, PTGES2, PTGES3, PTGES3L, PTGFRN, PTGR3, PTK2, PTK2B, PTK6, PTK7, PTMA, PTOV1, PTP4A2, PTP4A3, PTPA, PTPMT1, PTPN1, PTPN11, PTPN12, PTPN18,
PTPN2, PTPN23, PTPN4, PTPN6, PTPN7, PTPN9, PTPRA, PTPRCAP, PTPRS, PTPRU, PTRH2, PTRHD1, PTS, PTTG1, PTTG1IP, PUF60, PUM1, PUM2, PUM3, PURA, PURB, PUS1, PUS3, PUS7L, PUSL1,
PWWP2A, PWWP3A, PXK, PXMP2, PXN, PXT1, PYCR2, PYCR3, PYGO2, PYM1, PYROXD1, PYROXD2, PYURF, QDPR, QKI, QPCTL, QRFP, QRICH1, QRSL1, QSER1, QSOX1, QTGAL, QTMAN, QTRT1, R3HCC1,
R3HCC1L, R3HDM2, R3HDM4, RAB10, RAB11A, RAB11B, RAB11FIP1, RAB11FIP2, RAB11FIP3, RAB12, RAB14, RAB18, RAB1A, RAB1B, RAB21, RAB22A, RAB23, RAB24, RAB27A, RAB28, RAB29, RAB2A, RAB2B, RAB30, RAB31,
RAB34, RAB35, RAB36, RAB37, RAB39A, RAB3A, RAB3GAP2, RAB3IL1, RAB3IP, RAB40B, RAB40C, RAB42, RAB4A, RAB4B, RAB5A, RAB5B, RAB5C, RAB5IF, RAB6A, RAB7A, RAB8A, RAB8B, RABAC1, RABEP1, RABEPK,
RABGAP1, RABGAP1L, RABGEF1, RABGGTA, RABIF, RABL6, RAC1, RAC3, RACK1, RAD1, RAD17, RAD18, RAD21, RAD23A, RAD50, RAD51AP1, RAD51C, RAD52, RAD54L, RAD9A, RADIL, RAE1, RAF1, RAG1, RAI1,
RAI14, RALA, RALB, RALBP1, RALGAPA2, RALGAPB, RALGDS, RALGPS2, RALY, RAN, RANBP1, RANBP10, RANBP2, RANBP3, RANBP9, RANGAP1, RAP1B, RAP1GAP, RAP1GDS1, RAP2A, RAP2B, RAP2C, RAPGEF1, RAPGEF2, RAPGEF6,
RAPH1, RARA, RARG, RARS1, RARS2, RASA1, RASAL2, RASD2, RASGEF1A, RASGEF1C, RASGRP4, RASL10B, RASL12, RASSF1, RASSF3, RASSF4, RASSF7, RASSF8, RAVER1, RAVER2, RAX2, RB1, RBAK, RBAK-RBAKDN, RBBP4,
RBBP5, RBBP7, RBBP9, RBCK1, RBFOX2, RBIS, RBL1, RBM10, RBM12, RBM14, RBM15, RBM15B, RBM17, RBM18, RBM19, RBM22, RBM25, RBM27, RBM28, RBM3, RBM33, RBM34, RBM38, RBM39, RBM4,
RBM42, RBM45, RBM48, RBM4B, RBMX, RBMXL1, RBP5, RBPJL, RBSN, RBX1, RC3H1, RC3H2, RCAN1, RCBTB1, RCC1, RCC1L, RCC2, RCCD1, RCE1, RCHY1, RCN2, RCOR1, RCOR2, RCOR3, RCSD1
